# zonula adherens maintenance

Organism: Rattus norvegicus
Source: Gene Ontology annotations
Aspect: biological process
Evidence codes: IEA electronic annotation; ISO sequence orthology

Maintaining the zonula adherens junction, the cell-cell adherens junction formed near the apex of epithelial cells.

Genes annotated directly (3):
- Camsap3 (calmodulin regulated spectrin-associated protein family, member 3): involved in, IEA; ISO
- Kifc3 (kinesin family member C3): involved in, IEA; ISO
- Plekha7 (pleckstrin homology domain containing A7): involved in, ISO

Identifier: GO:0045218
Parent terms: is a adherens junction maintenance
